ARHGEF28 (Homo sapiens): relations recorded in curated interaction databases

ARHGEF28 interacts with AKAP13 (IntAct) [PMID 32203420]; AKT1 (BioGRID) [PMID 34941261]; APEX1 (BioGRID) [PMID 28986522]; ARHGEF18 (IntAct/BioGRID) [PMID 32203420]; ARHGEF9 (IntAct/BioGRID) [PMID 32203420]; ATF1 (BioGRID) [PMID 22941224]; ATG16L1 (BioGRID) [PMID 37689310]; CALR (IntAct) [PMID 32814053]; CDKN3 (BioGRID) [PMID 27432908]; CTAG1A (IntAct/BioGRID) [PMID 32296183]; CTAG1B (IntAct/BioGRID) [PMID 32296183]; DLST (IntAct) [PMID 32814053]; FUS (BioGRID) [PMID 22941224]; GNA12 (BioGRID) [PMID 17595347]; GNA13 (BioGRID) [PMID 17595347]; GNB2 (BioGRID) [PMID 37689310]; HSPA8 (BioGRID) [PMID 15694383]; LYN (IntAct/BioGRID) [PMID 32707033]; MAPK8IP1 (HPRD) [PMID 10574993]; MYH9 (IntAct/BioGRID) [PMID 30021884]; NEK7 (IntAct) [PMID 32814053]; NEURL4 (IntAct) [PMID 29426014]; POC1B (BioGRID) [PMID 37689310]; RHOA (BioGRID/HPRD) [PMID 9199174, 32203420]; RUVBL1 (IntAct) [PMID 32203420].
ARHGEF28 interacts with SFN (IntAct/BioGRID) [PMID 36931259]; SMC3 (IntAct) [PMID 32203420]; SQSTM1 (BioGRID) [PMID 22941224]; TARDBP (BioGRID) [PMID 22941224]; VIRMA (BioGRID) [PMID 29507755]; YWHAB (IntAct/BioGRID) [PMID 36931259]; YWHAE (IntAct/BioGRID/HPRD) [PMID 11533041, 36931259]; YWHAG (IntAct/BioGRID) [PMID 36931259]; YWHAH (IntAct/BioGRID/HPRD) [PMID 11533041, 36931259]; YWHAQ (IntAct/BioGRID) [PMID 36931259]; YWHAZ (IntAct/BioGRID) [PMID 36931259]; ZRANB1 (BioGRID) [PMID 35944360].